beta-Catenin/Androgen Receptor Signaling in Prostate Cancer
Homo sapiens, Enrichr library Elsevier Pathway Collection

Set type: genes taking part in a curated pathway
Resource: http://www.transgene.ru/disease-pathways/

Genes (23):
APC, AR, AXIN1, AXIN2, CCND1, CDH1, CSNK1A1, CTNNA1, CTNNA2, CTNNA3, CTNNB1, DVL1, DVL2, FRAT1, GSK3B, HNF1A, HNF4A, LEF1, LRP5, LRP6, MYC, PPARD, TCF4
